Organism: Arabidopsis thaliana
Source: Plant Cistrome DAP-seq (O'Malley et al. 2016) (part 1 of 2)
Assay: DAP-seq on PCR-amplified, unmethylated leaf genomic DNA
Peaks: 19981
Target rule: peak summit from 1,000 bp upstream to 200 bp downstream of the gene start

Genes with a peak near their start (5291):
2-Cys Prx B, 3xHMG-box1, 5PTASE13, A/N-InvB, A/N-InvD, AACT1, AAK6, AAP6, AAP8, AAS, AAT, ABA1, ABAP1, ABCA2, ABCA3, ABCA9, ABCB21, ABCB3, ABCC3, ABCD1, ABCF2, ABCG18, ABCG20, ABCG22, ABCG37,
ABCG39, ABCG4, ABCG40, ABCG7, ABCI12, ABCI14, ABCI21, ABCI8, ABF3, ABIL1, ABP1, ABR1, ACA2, ACA4, ACA7, ACBP4, ACBP6, ACHT1, ACL, ACLA-1, ACO2, ACP4, ACR3, ACR7, ACR8,
ACS, ADA2B, ADK1, ADR1, ADR1-L3, ADS1, ADS4, AFB3, AFH1, AFP1, AG, AGAL1, AGC1.5, AGD6, AGD9, AGF2, AGL21, AGL24, AGL34, AGL39, AGL42, AGL44, AGL66, AGL79, AGL8,
AGL80, AGL83, AGL86, AGL87, AGO1, AGO3, AGP1, AGP13, AGP41, AGP6, AGT2, AGT3, AHA10, AHL22, AHP4, AIB, AIG2L, AK-HSDH II, AK-LYS1, AKINBETA1, AKR4C10, ALB1, ALD1, ALDH2B7, ALF4,
ALKBH2, ALL1, ALMT1, ALMT6, ALPHA DOX2, ALPHA-SNAP2, AME3, AMY1, ANAC026, ANNAT3, AO1, AOP3, AOS, AOX1A, AOX1D, AP1, APC6, APEM9, APG1, APG12B, APG8A, APK2A, APK2B, APL3, APP1,
APRL5, APRL7, APT5, APTX, AQI, AR401, ARA12, ARABIDILLO-2, ARAD1, ARF10, ARF14, ARF18, ARF6, ARF8, ARF9, ARFA1E, ARI14, ARI9, ARK3, ARP4A, ARP6, ARPC4, ARR15, ARR3, ARR4,
ARR9, ArRABA1h, AS2, ASA2, ASAT1, ASG4, ASG5, ASL1, ASL5, ASML2, ASN1, ASP2, ASP4, ASPG1, AST91, ASY2, AT-HSFB2B, At17.1, AT1G01150, AT1G01250, AT1G01300, AT1G01305, AT1G01400, AT1G01450, AT1G01500,
AT1G01800, AT1G01830, AT1G01840, AT1G01910, AT1G01920, AT1G01970, AT1G01990, AT1G02020, AT1G02030, AT1G02040, AT1G02060, AT1G02110, AT1G02260, AT1G02270, AT1G02305, AT1G02320, AT1G02370, AT1G02760, AT1G02813, AT1G03020, AT1G03022, AT1G03070, AT1G03106, AT1G03250, AT1G03320,
AT1G03440, AT1G03495, AT1G03510, AT1G03700, AT1G03743, AT1G03746, AT1G03830, AT1G03910, AT1G03935, AT1G03982, AT1G03990, AT1G04210, AT1G04230, AT1G04425, AT1G04490, AT1G04500, AT1G04501, AT1G04680, AT1G04720, AT1G04770, AT1G04780, AT1G04790, AT1G05140, AT1G05280, AT1G05410,
AT1G05430, AT1G05440, AT1G05510, AT1G05577, AT1G05650, AT1G05660, AT1G05675, AT1G05740, AT1G05780, AT1G05790, AT1G05805, AT1G05870, AT1G06030, AT1G06120, AT1G06135, AT1G06260, AT1G06270, AT1G06340, AT1G06580, AT1G06630, AT1G06645, AT1G06650, AT1G06750, AT1G07030, AT1G07070,
AT1G07100, AT1G07400, AT1G07440, AT1G07480, AT1G07520, AT1G07550, AT1G07560, AT1G07700, AT1G07728, AT1G07870, AT1G07990, AT1G08210, AT1G08315, AT1G08410, AT1G08440, AT1G08580, AT1G08592, AT1G08760, AT1G08890, AT1G08900, AT1G09010, AT1G09026, AT1G09110, AT1G09150, AT1G09160,
AT1G09170, AT1G09220, AT1G09245, AT1G09280, AT1G09320, AT1G09390, AT1G09510, AT1G09550, AT1G09575, AT1G09590, AT1G09650, AT1G09995, AT1G10000, AT1G10020, AT1G10140, AT1G10580, AT1G10610, AT1G10682, AT1G10717, AT1G10720, AT1G10747, AT1G10980, AT1G11040, AT1G11050, AT1G11112,
AT1G11125, AT1G11280, AT1G11300, AT1G11360, AT1G11370, AT1G11440, AT1G11620, AT1G11670, AT1G11730, AT1G11780, AT1G11800, AT1G11920, AT1G11930, AT1G11940, AT1G11950, AT1G12000, AT1G12020, AT1G12064, AT1G12120, AT1G12130, AT1G12211, AT1G12450, AT1G12510, AT1G12570, AT1G12660,
AT1G12663, AT1G12672, AT1G12800, AT1G12805, AT1G12890, AT1G12938, AT1G13200, AT1G13380, AT1G13605, AT1G13630, AT1G13635, AT1G13760, AT1G13810, AT1G13820, AT1G14040, AT1G14160, AT1G14200, AT1G14260, AT1G14330, AT1G14450, AT1G14650, AT1G14680, AT1G14820, AT1G14890, AT1G14930,
AT1G14950, AT1G15002, AT1G15010, AT1G15015, AT1G15060, AT1G15200, AT1G15230, AT1G15240, AT1G15270, AT1G15280, AT1G15370, AT1G15405, AT1G15415, AT1G15450, AT1G15470, AT1G15630, AT1G15670, AT1G15680, AT1G15770, AT1G15800, AT1G15810, AT1G15825, AT1G15830, AT1G15900, AT1G15970,
AT1G16025, AT1G16040, AT1G16260, AT1G16270, AT1G16320, AT1G16350, AT1G16360, AT1G16430, AT1G16500, AT1G16510, AT1G16790, AT1G16905, AT1G17200, AT1G17300, AT1G17350, AT1G17410, AT1G17500, AT1G17540, AT1G17545, AT1G17600, AT1G17744, AT1G17790, AT1G18160, AT1G18180, AT1G18265,
AT1G18430, AT1G18485, AT1G18486, AT1G18490, AT1G18550, AT1G18560, AT1G18720, AT1G18740, AT1G18850, AT1G18990, AT1G19000, AT1G19040, AT1G19060, AT1G19070, AT1G19115, AT1G19210, AT1G19290, AT1G19310, AT1G19330, AT1G19370, AT1G19373, AT1G19376, AT1G19380, AT1G19397, AT1G19460,
AT1G19600, AT1G19660, AT1G19690, AT1G19880, AT1G19900, AT1G20040, AT1G20310, AT1G20320, AT1G20520, AT1G20530, AT1G20690, AT1G20750, AT1G20760, AT1G20795, AT1G20870, AT1G20875, AT1G20950, AT1G21340, AT1G21420, AT1G21475, AT1G21530, AT1G21540, AT1G21550, AT1G21560, AT1G21630,
AT1G21695, AT1G21780, AT1G21835, AT1G21866, AT1G21950, AT1G22040, AT1G22060, AT1G22065, AT1G22100, AT1G22160, AT1G22170, AT1G22510, AT1G22520, AT1G22610, AT1G22660, AT1G22800, AT1G22890, AT1G22900, AT1G22910, AT1G22980, AT1G23000, AT1G23130, AT1G23140, AT1G23149, AT1G23150,
AT1G23160, AT1G23205, AT1G23300, AT1G23340, AT1G23350, AT1G23440, AT1G23460, AT1G23500, AT1G23510, AT1G23580, AT1G23660, AT1G23670, AT1G23690, AT1G23940, AT1G23960, AT1G24090, AT1G24130, AT1G24265, AT1G24350, AT1G24530, AT1G24620, AT1G25460, AT1G25550, AT1G26090, AT1G26160,
AT1G26180, AT1G26218, AT1G26240, AT1G26320, AT1G26370, AT1G26380, AT1G26470, AT1G26530, AT1G26680, AT1G26720, AT1G26761, AT1G26916, AT1G26930, AT1G27060, AT1G27090, AT1G27120, AT1G27280, AT1G27350, AT1G27385, AT1G27435, AT1G27470, AT1G27550, AT1G27750, AT1G27870, AT1G27900,
AT1G28020, AT1G28030, AT1G28100, AT1G28375, AT1G28530, AT1G28570, AT1G28600, AT1G28630, AT1G28640, AT1G28650, AT1G28695, AT1G28710, AT1G28740, AT1G28750, AT1G28850, AT1G28860, AT1G29000, AT1G29030, AT1G29040, AT1G29090, AT1G29100, AT1G29110, AT1G29140, AT1G29450, AT1G29700,
AT1G29720, AT1G29740, AT1G29770, AT1G29810, AT1G29880, AT1G30020, AT1G30050, AT1G30290, AT1G30320, AT1G30475, AT1G30550, AT1G30730, AT1G30830, AT1G31080, AT1G31270, AT1G31310, AT1G31335, AT1G31370, AT1G31490, AT1G31790, AT1G31875, AT1G31935, AT1G31950, AT1G32010, AT1G32290,
AT1G32337, AT1G32460, AT1G32520, AT1G32670, AT1G32760, AT1G32810, AT1G32880, AT1G32910, AT1G32930, AT1G33055, AT1G33070, AT1G33100, AT1G33170, AT1G33250, AT1G33265, AT1G33320, AT1G33470, AT1G33480, AT1G33490, AT1G33600, AT1G33607, AT1G33610, AT1G33612, AT1G33670, AT1G33790,
AT1G33820, AT1G33840, AT1G33860, AT1G33925, AT1G33930, AT1G33970, AT1G34160, AT1G34270, AT1G34280, AT1G34640, AT1G34770, AT1G35375, AT1G35400, AT1G35430, AT1G35550, AT1G35617, AT1G36060, AT1G36622, AT1G36730, AT1G36732, AT1G36940, AT1G37007, AT1G37010, AT1G42700, AT1G43630,
AT1G44030, AT1G44085, AT1G44120, AT1G44608, AT1G44990, AT1G45110, AT1G45230, AT1G45234, AT1G45238, AT1G45240, AT1G45332, AT1G45403, AT1G45545, AT1G46840, AT1G47370, AT1G47410, AT1G47495, AT1G47497, AT1G47530, AT1G47570, AT1G47940, AT1G47980, AT1G48010, AT1G48070, AT1G48080,
AT1G48090, AT1G48180, AT1G48315, AT1G48325, AT1G48670, AT1G48700, AT1G48745, AT1G48960, AT1G49015, AT1G49140, AT1G49150, AT1G49170, AT1G49220, AT1G49230, AT1G49280, AT1G49290, AT1G49490, AT1G49520, AT1G49560, AT1G49610, AT1G49990, AT1G50020, AT1G50070, AT1G50110, AT1G50160,
AT1G50440, AT1G50510, AT1G50530, AT1G50650, AT1G50680, AT1G50690, AT1G50732, AT1G50880, AT1G50950, AT1G50954, AT1G51000, AT1G51030, AT1G51090, AT1G51250, AT1G51270, AT1G51290, AT1G51405, AT1G51410, AT1G51430, AT1G51670, AT1G51745, AT1G51790, AT1G51850, AT1G52060, AT1G52100,
AT1G52140, AT1G52220, AT1G52343, AT1G52347, AT1G52350, AT1G52530, AT1G52560, AT1G52565, AT1G52600, AT1G52630, AT1G52700, AT1G52750, AT1G52810, AT1G52825, AT1G52930, AT1G53040, AT1G53200, AT1G53210, AT1G53220, AT1G53250, AT1G53260, AT1G53265, AT1G53325, AT1G53330, AT1G53410,
AT1G53440, AT1G53635, AT1G53760, AT1G53815, AT1G53860, AT1G54020, AT1G54095, AT1G54220, AT1G54230, AT1G54280, AT1G54355, AT1G54575, AT1G54610, AT1G54650, AT1G54860, AT1G54870, AT1G55045, AT1G55070, AT1G55210, AT1G55340, AT1G55546, AT1G55625, AT1G55630, AT1G55790, AT1G55830,
AT1G55915, AT1G55950, AT1G56020, AT1G56045, AT1G56080, AT1G56150, AT1G56242, AT1G56320, AT1G56345, AT1G56350, AT1G56500, AT1G56553, AT1G56630, AT1G57570, AT1G57650, AT1G57775, AT1G57830, AT1G57850, AT1G58170, AT1G58420, AT1G59453, AT1G59675, AT1G59690, AT1G59710, AT1G59910,
AT1G59950, AT1G59960, AT1G60010, AT1G60110, AT1G60230, AT1G60240, AT1G60320, AT1G60420, AT1G60505, AT1G60590, AT1G60730, AT1G60740, AT1G60770, AT1G60890, AT1G61060, AT1G61090, AT1G61093, AT1G61105, AT1G61260, AT1G61360, AT1G61440, AT1G61450, AT1G61660, AT1G61750, AT1G61850,
AT1G61900, AT1G61970, AT1G62301, AT1G62330, AT1G62490, AT1G62500, AT1G62660, AT1G62680, AT1G62780, AT1G62850, AT1G62920, AT1G62950, AT1G62978, AT1G63100, AT1G63130, AT1G63295, AT1G63410, AT1G63590, AT1G63600, AT1G63610, AT1G63630, AT1G63770, AT1G64065, AT1G64100, AT1G64380,
AT1G64450, AT1G64490, AT1G64500, AT1G64610, AT1G64620, AT1G64628, AT1G64800, AT1G64850, AT1G64890, AT1G65220, AT1G65240, AT1G65250, AT1G65342, AT1G65481, AT1G65483, AT1G65560, AT1G65780, AT1G65820, AT1G65985, AT1G66235, AT1G66500, AT1G66820, AT1G66830, AT1G66850, AT1G66920,
AT1G66930, AT1G67105, AT1G67120, AT1G67148, AT1G67310, AT1G67325, AT1G67330, AT1G67410, AT1G67510, AT1G67540, AT1G67590, AT1G67635, AT1G67650, AT1G67660, AT1G67700, AT1G67820, AT1G67910, AT1G67920, AT1G68030, AT1G68040, AT1G68070, AT1G68080, AT1G68140, AT1G68180, AT1G68185,
AT1G68280, AT1G68390, AT1G68400, AT1G68410, AT1G68420, AT1G68526, AT1G68570, AT1G68650, AT1G68700, AT1G68710, AT1G68845, AT1G68850, AT1G68860, AT1G68905, AT1G69030, AT1G69460, AT1G69470, AT1G69480, AT1G69550, AT1G69572, AT1G69580, AT1G69610, AT1G69760, AT1G69790, AT1G69990,
AT1G70100, AT1G70280, AT1G70380, AT1G70590, AT1G70620, AT1G70630, AT1G70970, AT1G70985, AT1G70990, AT1G71015, AT1G71110, AT1G71200, AT1G71210, AT1G71280, AT1G71290, AT1G71410, AT1G71420, AT1G71430, AT1G71520, AT1G71530, AT1G71810, AT1G71865, AT1G71866, AT1G71940, AT1G72125,
AT1G72130, AT1G72141, AT1G72250, AT1G72410, AT1G72490, AT1G72760, AT1G72780, AT1G72790, AT1G73130, AT1G73350, AT1G73380, AT1G73390, AT1G73440, AT1G73550, AT1G73860, AT1G73890, AT1G73920, AT1G73930, AT1G73950, AT1G73980, AT1G74010, AT1G74070, AT1G74120, AT1G74130, AT1G74205,
AT1G74330, AT1G74360, AT1G74370, AT1G74453, AT1G74456, AT1G74770, AT1G74780, AT1G74840, AT1G74910, AT1G74990, AT1G75060, AT1G75070, AT1G75090, AT1G75295, AT1G75388, AT1G75490, AT1G75530, AT1G75550, AT1G75580, AT1G75640, AT1G75650, AT1G75730, AT1G75740, AT1G75880, AT1G76010,
AT1G76210, AT1G76220, AT1G76360, AT1G76370, AT1G76480, AT1G76510, AT1G76580, AT1G76590, AT1G76600, AT1G76610, AT1G76670, AT1G76700, AT1G76740, AT1G76770, AT1G76800, AT1G76830, AT1G76840, AT1G76878, AT1G76960, AT1G76980, AT1G77010, AT1G77020, AT1G77040, AT1G77200, AT1G77260,
AT1G77270, AT1G77340, AT1G77350, AT1G77370, AT1G77540, AT1G77640, AT1G77682, AT1G77765, AT1G77800, AT1G77930, AT1G77932, AT1G78030, AT1G78040, AT1G78172, AT1G78265, AT1G78310, AT1G78400, AT1G78460, AT1G78476, AT1G78550, AT1G78730, AT1G78740, AT1G78865, AT1G78910, AT1G78990,
AT1G79010, AT1G79120, AT1G79470, AT1G80120, AT1G80320, AT1G80400, AT1G80430, AT1G80450, AT1G80500, AT1G80520, AT1G80610, AT1G80620, AT1G80630, AT1G80640, AT1G80700, AT1G80720, AT1G80970, AT1G80990, AT2G01023, AT2G01100, AT2G01210, AT2G01220, AT2G01370, AT2G01400, AT2G01410,
AT2G01422, AT2G01440, AT2G01740, AT2G01990, AT2G02060, AT2G02148, AT2G02170, AT2G02550, AT2G02640, AT2G02795, AT2G02835, AT2G02840, AT2G02870, AT2G02960, AT2G03260, AT2G03270, AT2G03280, AT2G03660, AT2G03740, AT2G03770, AT2G03821, AT2G03931, AT2G03938, AT2G04063, AT2G04090,
AT2G04300, AT2G04305, AT2G04370, AT2G04380, AT2G04410, AT2G04420, AT2G04740, AT2G04840, AT2G04845, AT2G04850, AT2G04910, AT2G04940, AT2G05330, AT2G05360, AT2G05410, AT2G05500, AT2G05540, AT2G05753, AT2G05765, AT2G05995, AT2G07000, AT2G07200, AT2G07280, AT2G07687, AT2G09795,
AT2G09970, AT2G09990, AT2G10260, AT2G10940, AT2G10965, AT2G11010, AT2G11271, AT2G11620, AT2G12290, AT2G12935, AT2G13273, AT2G13350, AT2G13363, AT2G13623, AT2G13630, AT2G14060, AT2G14110, AT2G14460, AT2G14520, AT2G14690, AT2G14700, AT2G14710, AT2G14870, AT2G14878, AT2G15000,
AT2G15280, AT2G15345, AT2G15670, AT2G15770, AT2G15910, AT2G16016, AT2G16050, AT2G16210, AT2G16225, AT2G16270, AT2G16365, AT2G16450, AT2G16490, AT2G16575, AT2G16580, AT2G16586, AT2G16594, AT2G16595, AT2G16630, AT2G16660, AT2G16790, AT2G16800, AT2G16990, AT2G17080, AT2G17320,
AT2G17340, AT2G17442, AT2G17723, AT2G17785, AT2G17930, AT2G17940, AT2G17970, AT2G17972, AT2G18110, AT2G18190, AT2G18570, AT2G18740, AT2G18780, AT2G18860, AT2G18930, AT2G19150, AT2G19210, AT2G19310, AT2G19410, AT2G19420, AT2G19460, AT2G19540, AT2G19850, AT2G19880, AT2G19970,
AT2G20060, AT2G20080, AT2G20100, AT2G20110, AT2G20330, AT2G20390, AT2G20400, AT2G20480, AT2G20550, AT2G20619, AT2G20790, AT2G20920, AT2G20921, AT2G20930, AT2G20940, AT2G20950, AT2G21188, AT2G21190, AT2G21220, AT2G21380, AT2G21385, AT2G21720, AT2G21780, AT2G21810, AT2G21920,
AT2G21930, AT2G21990, AT2G22080, AT2G22122, AT2G22145, AT2G22160, AT2G22320, AT2G22345, AT2G22420, AT2G22590, AT2G22650, AT2G22660, AT2G23020, AT2G23067, AT2G23171, AT2G23210, AT2G23300, AT2G23321, AT2G23360, AT2G23780, AT2G23820, AT2G23910, AT2G23940, AT2G23945, AT2G24020,
AT2G24395, AT2G24440, AT2G24460, AT2G24510, AT2G24550, AT2G24600, AT2G24693, AT2G24700, AT2G24870, AT2G25130, AT2G25300, AT2G25305, AT2G25312, AT2G25430, AT2G25460, AT2G25610, AT2G25730, AT2G25735, AT2G25737, AT2G25740, AT2G26100, AT2G26135, AT2G26200, AT2G26340, AT2G26390,
AT2G26470, AT2G26511, AT2G26840, AT2G26865, AT2G26920, AT2G26970, AT2G27080, AT2G27160, AT2G27320, AT2G27360, AT2G27430, AT2G27580, AT2G27680, AT2G27950, AT2G27980, AT2G28085, AT2G28090, AT2G28450, AT2G28460, AT2G28540, AT2G28660, AT2G28680, AT2G28710, AT2G28755, AT2G29260,
AT2G29263, AT2G29290, AT2G29310, AT2G29452, AT2G29605, AT2G29620, AT2G29654, AT2G29670, AT2G29780, AT2G29830, AT2G29930, AT2G30050, AT2G30120, AT2G30160, AT2G30230, AT2G30310, AT2G30540, AT2G30630, AT2G30740, AT2G30760, AT2G30780, AT2G30830, AT2G30940, AT2G31010, AT2G31018,
AT2G31100, AT2G31140, AT2G31215, AT2G31335, AT2G31345, AT2G31725, AT2G31810, AT2G31990, AT2G32179, AT2G32220, AT2G32310, AT2G32360, AT2G32470, AT2G32550, AT2G32645, AT2G32710, AT2G32760, AT2G32850, AT2G32885, AT2G33000, AT2G33180, AT2G33205, AT2G33280, AT2G33300, AT2G33350,
AT2G33815, AT2G33840, AT2G33847, AT2G33890, AT2G34010, AT2G34030, AT2G34050, AT2G34060, AT2G34080, AT2G34150, AT2G34200, AT2G34280, AT2G34480, AT2G34610, AT2G34740, AT2G34840, AT2G34890, AT2G34970, AT2G34990, AT2G35208, AT2G35280, AT2G35450, AT2G35460, AT2G35580, AT2G35585,
AT2G35730, AT2G35733, AT2G35738, AT2G35765, AT2G35830, AT2G35910, AT2G35945, AT2G36210, AT2G36261, AT2G36290, AT2G36295, AT2G36350, AT2G36355, AT2G36370, AT2G36440, AT2G36480, AT2G36485, AT2G36520, AT2G36570, AT2G36650, AT2G36690, AT2G36940, AT2G37020, AT2G37030, AT2G37035,
AT2G37110, AT2G37150, AT2G37160, AT2G37435, AT2G37650, AT2G37700, AT2G37730, AT2G37780, AT2G37820, AT2G37890, AT2G37900, AT2G37950, AT2G37980, AT2G38070, AT2G38090, AT2G38240, AT2G38350, AT2G38390, AT2G38500, AT2G38544, AT2G38550, AT2G38600, AT2G38646, AT2G38690, AT2G38695,
AT2G38820, AT2G38900, AT2G38920, AT2G38950, AT2G39240, AT2G39410, AT2G39415, AT2G39420, AT2G39440, AT2G39490, AT2G39500, AT2G39530, AT2G39540, AT2G39855, AT2G39920, AT2G39980, AT2G40230, AT2G40240, AT2G40260, AT2G40350, AT2G40400, AT2G40430, AT2G40440, AT2G40640, AT2G41040,
AT2G41231, AT2G41233, AT2G41360, AT2G41390, AT2G41410, AT2G41451, AT2G41473, AT2G41550, AT2G41710, AT2G41750, AT2G41790, AT2G41810, AT2G41820, AT2G41870, AT2G42130, AT2G42150, AT2G42180, AT2G42270, AT2G42320, AT2G42340, AT2G42350, AT2G42365, AT2G42388, AT2G42560, AT2G42640,
AT2G42750, AT2G42760, AT2G42860, AT2G42910, AT2G42930, AT2G42955, AT2G42970, AT2G42975, AT2G42990, AT2G43090, AT2G43137, AT2G43138, AT2G43139, AT2G43141, AT2G43180, AT2G43200, AT2G43235, AT2G43300, AT2G43310, AT2G43340, AT2G43370, AT2G43450, AT2G43470, AT2G43610, AT2G43745,
AT2G43780, AT2G43860, AT2G43870, AT2G43880, AT2G43890, AT2G44000, AT2G44020, AT2G44030, AT2G44255, AT2G44290, AT2G44300, AT2G44304, AT2G44370, AT2G44510, AT2G44578, AT2G44670, AT2G44798, AT2G44820, AT2G45060, AT2G45161, AT2G45340, AT2G45406, AT2G45412, AT2G45500, AT2G45600,
AT2G45610, AT2G45860, AT2G45870, AT2G45910, AT2G46060, AT2G46150, AT2G46192, AT2G46230, AT2G46375, AT2G46420, AT2G46455, AT2G46460, AT2G46490, AT2G46493, AT2G46780, AT2G46810, AT2G46915, AT2G47120, AT2G47200, AT2G47210, AT2G47280, AT2G47360, AT2G47540, AT2G47630, AT2G47740,
AT2G47820, AT2G47830, AT2G47844, AT2G47850, AT2G47890, AT3G01085, AT3G01202, AT3G01240, AT3G01250, AT3G01450, AT3G01472, AT3G01570, AT3G01572, AT3G01580, AT3G01705, AT3G01740, AT3G01820, AT3G01830, AT3G01930, AT3G01940, AT3G01950, AT3G01960, AT3G02010, AT3G02060, AT3G02200,
AT3G02700, AT3G02740, AT3G02770, AT3G02890, AT3G02910, AT3G02930, AT3G02960, AT3G03070, AT3G03080, AT3G03230, AT3G03272, AT3G03280, AT3G03290, AT3G03341, AT3G03350, AT3G03360, AT3G03430, AT3G03440, AT3G03550, AT3G03620, AT3G03670, AT3G03790, AT3G03920, AT3G03960, AT3G04010,
AT3G04020, AT3G04040, AT3G04170, AT3G04200, AT3G04330, AT3G04500, AT3G04760, AT3G04950, AT3G04980, AT3G05220, AT3G05250, AT3G05270, AT3G05425, AT3G05430, AT3G05510, AT3G05560, AT3G05685, AT3G05700, AT3G05725, AT3G05835, AT3G06125, AT3G06220, AT3G06280, AT3G06340, AT3G06410,
AT3G06455, AT3G06470, AT3G06520, AT3G06620, AT3G06630, AT3G06690, AT3G06710, AT3G06840, AT3G07010, AT3G07080, AT3G07200, AT3G07260, AT3G07270, AT3G07300, AT3G07340, AT3G07350, AT3G07440, AT3G07450, AT3G07460, AT3G07530, AT3G07570, AT3G07710, AT3G07720, AT3G07760, AT3G07820,
AT3G07950, AT3G08505, AT3G08650, AT3G08750, AT3G08810, AT3G08820, AT3G08840, AT3G08890, AT3G08960, AT3G09310, AT3G09320, AT3G09340, AT3G09405, AT3G09450, AT3G09505, AT3G09580, AT3G09585, AT3G09870, AT3G09960, AT3G09970, AT3G10015, AT3G10060, AT3G10180, AT3G10190, AT3G10300,
AT3G10460, AT3G10526, AT3G10530, AT3G10585, AT3G10610, AT3G10986, AT3G11110, AT3G11160, AT3G11385, AT3G11415, AT3G11420, AT3G11450, AT3G11460, AT3G11470, AT3G11510, AT3G11740, AT3G11770, AT3G11780, AT3G11830, AT3G12020, AT3G12170, AT3G12180, AT3G12410, AT3G12420, AT3G12440,
AT3G12470, AT3G12545, AT3G12590, AT3G12830, AT3G12835, AT3G12840, AT3G12850, AT3G12860, AT3G12880, AT3G12965, AT3G13210, AT3G13223, AT3G13224, AT3G13227, AT3G13280, AT3G13310, AT3G13335, AT3G13340, AT3G13432, AT3G13433, AT3G13480, AT3G13590, AT3G13594, AT3G13610, AT3G13650,
AT3G13672, AT3G13677, AT3G13770, AT3G13820, AT3G13840, AT3G13880, AT3G13930, AT3G13990, AT3G14040, AT3G14260, AT3G14280, AT3G14340, AT3G14395, AT3G14840, AT3G14860, AT3G14870, AT3G14960, AT3G15040, AT3G15055, AT3G15090, AT3G15160, AT3G15251, AT3G15357, AT3G15518, AT3G15548,
AT3G15604, AT3G15610, AT3G15640, AT3G15860, AT3G15870, AT3G15890, AT3G15960, AT3G15970, AT3G16070, AT3G16180, AT3G16270, AT3G16330, AT3G16560, AT3G16590, AT3G16670, AT3G16740, AT3G17140, AT3G17150, AT3G17152, AT3G17225, AT3G17261, AT3G17520, AT3G17530, AT3G17720, AT3G17770,
AT3G17780, AT3G17890, AT3G17998, AT3G18020, AT3G18180, AT3G18190, AT3G18210, AT3G18215, AT3G18230, AT3G18360, AT3G18362, AT3G18500, AT3G18510, AT3G18530, AT3G18580, AT3G18640, AT3G18800, AT3G18950, AT3G19030, AT3G19085, AT3G19274, AT3G19320, AT3G19330, AT3G19540, AT3G19550,
AT3G19560, AT3G19680, AT3G19895, AT3G20010, AT3G20150, AT3G20180, AT3G20220, AT3G20280, AT3G20300, AT3G20340, AT3G20360, AT3G20362, AT3G20365, AT3G20460, AT3G20555, AT3G20557, AT3G20610, AT3G20885, AT3G20978, AT3G20980, AT3G21120, AT3G21380, AT3G21390, AT3G21400, AT3G21460,
AT3G21470, AT3G21590, AT3G21600, AT3G21610, AT3G21650, AT3G21680, AT3G21910, AT3G21940, AT3G22050, AT3G22072, AT3G22100, AT3G22150, AT3G22210, AT3G22235, AT3G22250, AT3G22436, AT3G22440, AT3G22520, AT3G22550, AT3G22560, AT3G22580, AT3G22750, AT3G22961, AT3G22968, AT3G22970,
AT3G23180, AT3G23200, AT3G23350, AT3G23420, AT3G23460, AT3G23633, AT3G23840, AT3G23850, AT3G24030, AT3G24180, AT3G24210, AT3G24516, AT3G24517, AT3G24610, AT3G24690, AT3G24700, AT3G24750, AT3G24790, AT3G25011, AT3G25013, AT3G25060, AT3G25120, AT3G25130, AT3G25210, AT3G25260,
AT3G25290, AT3G25577, AT3G25660, AT3G25680, AT3G25727, AT3G25870, AT3G26010, AT3G26040, AT3G26070, AT3G26480, AT3G26610, AT3G26630, AT3G26742, AT3G26747, AT3G26760, AT3G26910, AT3G26990, AT3G27025, AT3G27050, AT3G27240, AT3G27270, AT3G27331, AT3G27360, AT3G27415, AT3G27500,
AT3G27510, AT3G27600, AT3G27680, AT3G27770, AT3G27865, AT3G27870, AT3G27880, AT3G27900, AT3G28200, AT3G28223, AT3G28230, AT3G28500, AT3G28530, AT3G28550, AT3G28620, AT3G28640, AT3G28660, AT3G28700, AT3G28710, AT3G28715, AT3G28770, AT3G28830, AT3G29034, AT3G29036, AT3G29050,
AT3G29270, AT3G29560, AT3G29635, AT3G29760, AT3G29800, AT3G30320, AT3G31350, AT3G32904, AT3G42180, AT3G42560, AT3G42570, AT3G42786, AT3G43400, AT3G43430, AT3G43623, AT3G43750, AT3G43870, AT3G43910, AT3G43970, AT3G43980, AT3G44010, AT3G44020, AT3G44080, AT3G44170, AT3G44190,
AT3G44370, AT3G44428, AT3G44430, AT3G44570, AT3G44610, AT3G44630, AT3G44704, AT3G44783, AT3G44784, AT3G44785, AT3G44790, AT3G44840, AT3G45110, AT3G45260, AT3G45330, AT3G45460, AT3G45490, AT3G45540, AT3G45555, AT3G45577, AT3G45580, AT3G45620, AT3G45630, AT3G45638, AT3G45673,
AT3G45690, AT3G45750, AT3G45910, AT3G45920, AT3G45940, AT3G45950, AT3G45955, AT3G46070, AT3G46270, AT3G46300, AT3G46310, AT3G46340, AT3G46540, AT3G46630, AT3G46730, AT3G46840, AT3G46920, AT3G46930, AT3G47010, AT3G47020, AT3G47140, AT3G47180, AT3G47341, AT3G47380, AT3G47400,
AT3G47530, AT3G47540, AT3G47630, AT3G47680, AT3G47830, AT3G47965, AT3G47980, AT3G48080, AT3G48298, AT3G48380, AT3G48400, AT3G48510, AT3G48515, AT3G48630, AT3G48745, AT3G48790, AT3G48860, AT3G48980, AT3G49080, AT3G49115, AT3G49190, AT3G49210, AT3G49310, AT3G49400, AT3G49410,
AT3G49550, AT3G49601, AT3G49630, AT3G49720, AT3G49770, AT3G49840, AT3G49950, AT3G50010, AT3G50050, AT3G50160, AT3G50230, AT3G50280, AT3G50320, AT3G50337, AT3G50390, AT3G50430, AT3G50540, AT3G50690, AT3G50730, AT3G50790, AT3G50800, AT3G50810, AT3G50840, AT3G50880, AT3G50895,
AT3G51057, AT3G51150, AT3G51238, AT3G51360, AT3G51410, AT3G51440, AT3G51750, AT3G51915, AT3G51980, AT3G51990, AT3G52040, AT3G52440, AT3G52530, AT3G52550, AT3G52740, AT3G52860, AT3G53010, AT3G53040, AT3G53140, AT3G53250, AT3G53310, AT3G53470, AT3G53810, AT3G53820, AT3G53950,
AT3G53990, AT3G54040, AT3G54060, AT3G54070, AT3G54085, AT3G54290, AT3G54310, AT3G54460, AT3G54470, AT3G54500, AT3G54510, AT3G54680, AT3G54790, AT3G54800, AT3G54802, AT3G54804, AT3G54925, AT3G55140, AT3G55410, AT3G55550, AT3G55570, AT3G55665, AT3G55735, AT3G55780, AT3G55870,
AT3G56020, AT3G56220, AT3G56230, AT3G56320, AT3G56330, AT3G56340, AT3G56408, AT3G56420, AT3G56740, AT3G56870, AT3G56880, AT3G57100, AT3G57310, AT3G57340, AT3G57420, AT3G57460, AT3G57540, AT3G57570, AT3G57620, AT3G57700, AT3G57720, AT3G57770, AT3G57780, AT3G57800, AT3G57810,
AT3G57830, AT3G57850, AT3G57970, AT3G57980, AT3G58060, AT3G58130, AT3G58165, AT3G58320, AT3G58410, AT3G58440, AT3G58450, AT3G58560, AT3G58590, AT3G58630, AT3G58670, AT3G58690, AT3G58770, AT3G58800, AT3G58880, AT3G58890, AT3G58910, AT3G59020, AT3G59068, AT3G59210, AT3G59240,
AT3G59250, AT3G59260, AT3G59290, AT3G59300, AT3G59330, AT3G59340, AT3G59570, AT3G59580, AT3G59630, AT3G59660, AT3G59670, AT3G59740, AT3G59780, AT3G59845, AT3G59850, AT3G59890, AT3G60110, AT3G60238, AT3G60300, AT3G60310, AT3G60318, AT3G60320, AT3G60420, AT3G60470, AT3G60590,
AT3G60690, AT3G60760, AT3G60961, AT3G60980, AT3G61010, AT3G61035, AT3G61111, AT3G61260, AT3G61270, AT3G61410, AT3G61545, AT3G61550, AT3G61571, AT3G61610, AT3G61690, AT3G61700, AT3G61750, AT3G61790, AT3G61825, AT3G61826, AT3G61827, AT3G61829, AT3G62270, AT3G62280, AT3G62285,
AT3G62620, AT3G62735, AT3G62780, AT3G62810, AT3G62820, AT3G62840, AT3G62890, AT3G62900, AT3G62930, AT3G63210, AT3G63220, AT3G63230, AT3G63270, AT3G63290, AT3G63360, AT3G63380, AT3G63460, AT4G00030, AT4G00070, AT4G00238, AT4G00520, AT4G00580, AT4G00590, AT4G00872, AT4G00905,
AT4G00960, AT4G01040, AT4G01090, AT4G01280, AT4G01310, AT4G01335, AT4G01380, AT4G01390, AT4G01400, AT4G01410, AT4G01460, AT4G01865, AT4G01870, AT4G01897, AT4G01930, AT4G01990, AT4G02190, AT4G02325, AT4G02340, AT4G02360, AT4G02400, AT4G02405, AT4G02420, AT4G02480, AT4G02610,
AT4G02690, AT4G02740, AT4G02820, AT4G02850, AT4G02900, AT4G02910, AT4G02940, AT4G03020, AT4G03030, AT4G03230, AT4G03250, AT4G03405, AT4G03410, AT4G03420, AT4G03490, AT4G03580, AT4G03728, AT4G04190, AT4G04200, AT4G04260, AT4G04630, AT4G04690, AT4G04775, AT4G04957, AT4G04960,
AT4G05095, AT4G05150, AT4G05350, AT4G05360, AT4G05630, AT4G05632, AT4G06479, AT4G06534, AT4G06639, AT4G06676, AT4G07666, AT4G08035, AT4G08160, AT4G08270, AT4G08540, AT4G08570, AT4G08580, AT4G08630, AT4G08876, AT4G09130, AT4G09160, AT4G09430, AT4G09432, AT4G09440, AT4G09587,
AT4G09880, AT4G09940, AT4G10000, AT4G10130, AT4G10140, AT4G10290, AT4G10300, AT4G10370, AT4G10490, AT4G10500, AT4G10600, AT4G10650, AT4G10750, AT4G10820, AT4G10890, AT4G10910, AT4G10930, AT4G11213, AT4G11216, AT4G11310, AT4G11320, AT4G11405, AT4G11745, AT4G11870, AT4G11876,
AT4G12010, AT4G12130, AT4G12280, AT4G12290, AT4G12370, AT4G12690, AT4G12710, AT4G12810, AT4G12830, AT4G12950, AT4G12990, AT4G13110, AT4G13500, AT4G13720, AT4G13730, AT4G13790, AT4G14200, AT4G14225, AT4G14230, AT4G14240, AT4G14250, AT4G14251, AT4G14260, AT4G14270, AT4G14380

Regulon: SPL15 binding targets
Family: SBP
Product: squamosa promoter binding protein-like 15
GEO sample: GSM1925632
